Organism: Mus musculus
Source: MSigDB 2026.2.Mm, Mammalian Phenotype Ontology

Members (28):
- Itga4 (integrin alpha 4)
- Rigi (RNA sensor RIG-I)
- Madcam1 (mucosal vascular addressin cell adhesion molecule 1)
- Bcl3 (B cell leukemia/lymphoma 3)
- Nkx2-3 (NK2 homeobox 3)
- Tox (thymocyte selection-associated high mobility group box)
- Cxcl13 (C-X-C motif chemokine ligand 13)
- Tnf (tumor necrosis factor)
- Gcsam (germinal center associated, signaling and motility)
- Prkdc (protein kinase, DNA activated, catalytic polypeptide)
- Ccr7 (C-C motif chemokine receptor 7)
- Cacnb4 (calcium channel, voltage-dependent, beta 4 subunit)
- Tnfsf11 (tumor necrosis factor (ligand) superfamily, member 11)
- Rgs1 (regulator of G-protein signaling 1)
- Jak3 (Janus kinase 3)
- Prkcz (protein kinase C, zeta)
- Ctnnb1 (catenin beta 1)
- Sppl2a (signal peptide peptidase like 2A)
- Nfkb1 (nuclear factor of kappa light polypeptide gene enhancer in B cells 1, p105)
- Nfkb2 (nuclear factor of kappa light polypeptide gene enhancer in B cells 2, p49/p100)
- Relb (Relb proto-oncogene, NFKB subunit)
- Runx1 (runt related transcription factor 1)
- Icos (inducible T cell co-stimulator)
- Ighm (immunoglobulin heavy constant mu)
- Tnfrsf11a (tumor necrosis factor receptor superfamily, member 11a, NFKB activator)
- Lyn (Lyn proto-oncogene, Src family tyrosine kinase)
- Nfkbia (nuclear factor of kappa light polypeptide gene enhancer in B cells inhibitor, alpha)
- Itgb7 (integrin beta 7)

Gene set: MP_SMALL_PEYER_S_PATCHES
reduced size of the protruding lymphoid tissue located on the mucosa of the small intestine that is composed of densely packed B cell follicles
Exact source: MP:0008135
